intermediate stratum of CbH
Mus musculus, Enrichr library Allen Brain Atlas

Set type: genes expressed above or below the brain average in a brain structure
Resource: http://www.brain-map.org/

Up-regulated or higher (301):
Abcb10, Abtb2, Acadsb, Adamts16, Adap2, Agtr2, Als2, Ankfn1, Ankrd22, Ankrd53, Ankrd60, Anxa9, Appl2, Aqp1, Arfip1, Arg2, Arhgap5, Arhgef19, Arl13a, Asb17, Asph, Aste1, Atad2b, Atf1, Atp1a4,
B9d1, Baz2b, Best1, Birc7, Bnc2, Bpifa2, Bpifb2, C12ORF45, C12ORF65, C14ORF159, C14ORF39, C16ORF95, C17ORF97, C19ORF57, C1ORF100, C1ORF158, C2ORF82, C3ORF20, C5ORF47, C7ORF55, C9ORF9, Ca7, Cabyr, Card9, Casq2,
Catsper2, Ccdc14, Ccr7, Cd300c, Cdh15, Cep295nl, Cfap263, Cfap65, Cfd, Cgrrf1, Chd7, Chn2, Chst2, Cidec, CLCA4, Cldn14, Clec14a, Clic3, Cmc1, Cnot2, Cog7, Col18a1, Col8a2, Coq10a, Dbi,
Dcst1, Ddo, Dipk1c, Dmc1, Dnaaf19, Dtna, Eci2, Efs, Elf4, Elovl7, Emx2, En2, Epha2, Erbb3, Erbin, Esrrb, Esrrg, Exph5, F5, F9, Fam111a, Fam185a, Fam91a1, Fbxo24, Fbxo40,
Fbxw8, Fcgbp, Fhad1, Fkbp7, Fndc8, Foxa2, Foxf1, Frat2, Garin1b, Gbgt1, Gen1, Gfer, Gli2, Gltpd2, Glud1, Gng13, Gng5, Golim4, Gp1ba, Gp2, Gpat3, Gpr119, Gpr39, Gprc5c, Grid2,
Grin2c, Gsx2, H2aj, Has1, Has3, Hccs, Helq, Hey2, Hhatl, Higd1b, Hmgxb4, Hnf1a, Hoxd8, Icmt, Il12rb2, Il17re, Ino80c, Ints2, Iqcf5, Itgb1bp2, Itgb2, Itgb3bp, Jpt2, Kazald1, Kdelr2,
KIAA2026, Kirrel1, Lhx1, LOC100132146, LOC100507656, LOC101928991, Lrrc1, Lrrc10b, Lrrc18, Lrrc8a, Ly6d, Lypd4, Mad2l1bp, Mmp24, Mmp20, Mob1b, Mocos, Mpp7, Mpzl1, Mrgprd, Mrm1, Mtnr1b, Myom2, Mzt1, Ndufs6,
Nectin4, Neurod1, Nog, Nop10, Nprl3, Nr0b1, Nr0b2, Nsl1, Nup37, Ofd1, Ogdhl, Ogg1, Olfm4, Or1m1, Or51b6, Or8i2, Pabir2, Pals1, Pbx1, Pcgf5, Pck1, Pcolce2, Pcp2, Pde12, Pde6h,
Pear1, Pgm3, Pigm, Pjvk, Plaat1, Pou4f2, Ppig, Prox2, Prps2, Prr15, Prss41, Ptgfr, Ptprc, Qrsl1, R3hdml, Rab38, Rac2, Rbak, Renbp, Rftn2, Rgs13, Rhbg, Riiad1, Rilp, Rlim,
Rpusd4, S100a1, Saxo2, Saxo6, Scarf1, Sdr9c7, Sema3b, Serpina9, Serpini2, Shisal2b, Shroom4, Slc10a1, Slc16a8, Slc22a4, Slc24a5, Slc25a13, Slc26a1, Slc30a5, Slc31a1, Slc40a1, Rft1, Smc1a, Spata22, Spatc1, Sprr3,
Spry4, Stard9, Steap4, Stk17b, Stk24, Stk36, Sun3, Sun5, Svep1, Tacr2, Taf7l, Tatdn3, Tifa, Timm8a1, Timp4, Tjp2, Tmem154, Tnfsf13b, Treml2, Trim14, Trim17, Tsen15, Tsnaxip1, Ttf2, Uaca,
Ubtd1, Unc13d, Unc45b, Vegfd, Vgll1, Vwc2, Wdr36, Wdr59, Wnt3, Xpo4, Yif1a, Yipf6, Zbbx, Zbtb44, Zcwpw2, Zdhhc1, Zfp354c, Zfp62, Zic2, ZNF175, ZNF449, ZNF454, ZNF558, ZNF585A, ZNF658,
Zpbp

Down-regulated or lower (300):
Hsf2 Sspn Psd Rps23 Cartpt Spcs2 Gfra3 Pdlim7 Lrrc45 Slc23a2 Aldob Slc24a3 Kifc2 Ptp4a3 Cntnap3 St8sia3 Rpl3l Ddx39b Ncapg Mbl2 Senp7 Tmeff2 Ttc14 Stx1a Ica1l
Syn2 Usp11 Gng2 Gabra4 Stard3nl Fxyd7 Grm7 Mrpl50 Ifnar1 Avpr1a Ube2k Kat8 Fbxw11 Dapk1 S100a10 Dhx30 Cacna1e Mospd3 Hap1 Lrrc42 Commd10 Dynll1 Htatip2 Srsf3 Slc44a3
Slc26a5 Vkorc1 Gap43 ZNF780A Alkbh3 Cdh13 Arnt2 Psme1 Entpd1 Slc33a2 Donson Eif3h Snx3 Chrna2 Pja1 Tapbpl Rps21 Dmwd Galr1 Map2k4 Ca8 Arhgdia Dmtf1 Il1rapl1 Brd8
Fndc3a Baiap3 Rps25 Itga11 Cpne6 Enpp3 Sema5a Tgfb1i1 Thnsl2 Sgsm2 Astn1 Samsn1 Eef1b2 Susd2 Mcfd2 Crhbp Vwa5a Cbln2 Dlx6 Plpp2 Atp8a1 Crabp2 Ogfod1 Fah Matk
Eif4enif1 Dpp10 Zmym5 Nck2 Col25a1 Timp2 Vip Vps11 Fancl Chmp2a Tmem59 Hbs1l Ppp1r1a Enox1 Zmym3 Pgrmc1 Npas1 Arhgap4 Trim27 Hyal1 Tent5b Epcam Lancl1 Rps14 Gpm6a
Ppp1r9a Cnga4 Cryl1 Col6a2 Txndc17 Pcdh19 Copz2 Prkar2b Prelid1 Wrnip1 Egr1 Ap2a2 Set Hpcal4 Hnrnpd Lsm10 Bhlhb9 Rpl30 Ano2 Tsen34 Mycbpap Unc13a Dkk3 Rxfp3 Htr1a
Ly6h Pfdn5 Fbxo25 Znrf1 Olfm2 Rab3b S100pbp Wsb1 Vps54 Rpf2 Camk2a Stmn1 Farp2 St6galnac5 Ascl1 Utp18 Flot2 Rpl14 Gps1 Dscam Sbf2 Cwh43 Pam Cdkn2c Clec10a
Rpap3 P2ry10 Synpr Necab2 Lypd1 Casd1 Ripply3 Oprm1 P2ry12 Spred3 Cd1d1 Pld3 Rbbp9 Marcksl1 Fzr1 Lratd1 Pamr1 Nadsyn1 Ssh3 Tro Cer1 Atp6ap1 Cyb561d2 Cpne4 Ugt2b5
Ilkap Tmem50a Cmas Pcyox1 Lipc Lctl Kdm4b Atg9b Kcnj2 Gramd1a Kcna5 Zdbf2 C5ORF30 Cadm1 Mtif2 L1cam Ankrd10 Polr1g Mboat7 Bet1 Sdf4 Pde4b Lypd6 Arpc3 B3GNT1
Prkacb Scn3b Aarsd1 Dcaf7 Tpm3 Avil Dbr1 Pcdhga12 Erp44 Shisa9 Rpl5 Hpca Lrrc7 Ppp1r14c Arpc1a Gch1 Naca Vgf Herc1 Hprt1 Galntl6 Ebi3 Rpl27a Tlr9 Srebf2
Npy Trp53bp1 Npy1r Itm2c Arl6 Slc35a1 Sh3pxd2b Usp29 Fcgr2b Wdr6 Rasgrp2 Tmem79 Zcchc18 B3galnt1 Pcdh1 Cacna2d1 OR13C8 Nop56 Cish Cenpm Gjb3 Erc2 Ngb Tnfsf13 Wnt8a
Galnt14 LOC728392 Gabrb3 Rnf180 Tacr3 Nedd8 Acp2 Pde1a Borcs5 Bdnf Kcnk2 Gpr85 Snca Adcyap1 Parvg Cdc14a Prrc2b Rnase9 Jund Dpf1 Slc8a1 Map6d1 Fmo1 Ptprn Cntnap2
